Kinase: CSNK1G2 (casein kinase 1 gamma 2)
Organism: Homo sapiens
Source: KEA3, prePPI library
Content: binding partners predicted by PrePPI

Interacting proteins (393):
FLT3, PRKD2, SIX1, PKMYT1, PER1, DGKZ, SGK3, CSNK2B, NLK, EIF2AK3, DAPK2, LDB1, MUSK, TNK1, GRB2, CDK2, DVL2, PLK2, CDK10, MAP3K20, PYGO2, SGK2, FYN, KSR1, DYRK1B,
ACVR1B, CHUK, BCR, KDM4B, LIMK1, TYK2, ALK, CDK16, AKT1, NUMA1, MAP3K4, CAMK1, MLKL, MRI1, TRPM7, PDPK2P, NEK10, PRKCB, IRAK3, MYLK3, PTK7, CIT, RBL2, PAK2, PDPK1,
ROR2, MAP4K3, RAD50, PTEN, INSRR, ULK1, CAD, PRKCQ, LCK, ACVR1C, GRK1, MAP4K1, DVL3, PRKD1, CSNK1A1L, TTBK2, PRKX, STK3, TGFBR1, TMEM185A, CDKL2, MED12, IKBKE, MAP3K10, PRKCZ,
JUP, ENG, TLE5, EMD, EIF2AK2, PAK1, PPP1R14A, TSC2, NEK5, PKDCC, BAG3, TGFBR2, TRAF2, MTOR, LATS2, NEK9, PAK4, ERN2, AURKA, MAP3K13, AAK1, MAPK7, NTRK3, MAP4K5, PPFIA4,
IGF1R, GSK3B, CDKL5, MAPK14, PTK2B, GRK6, ILK, CCND1, NEK3, CTNNB1, SGTA, CDK13, RUNDC3B, DYRK1A, HSF1, MADD, LATS1, INVS, YWHAG, SORT1, SYK, PKN1, PIM1, JAK1, CAMK1D,
CAMKK2, SOX2, CSK, PRKACA, PRKCA, RPS6KB2, PSKH1, MAK, ACVR2B, CSNK2A3, RIOK3, PRKCI, NHERF1, BRAF, LYN, CLK1, EZR, TEC, IRAK1, CAMK2G, GNB1, KIT, SCYL1, MAP2K2, PSEN2,
SRPK2, TAF1, MAST3, PSKH2, MAP4K4, AP2A1, MAP3K3, CSNK2A1, EP300, FER, GNAI2, EGFR, CDC42BPB, TAOK1, PRKAR1B, STK11, ARRB2, KRTAP10-7, CSNK1G3, MAP3K7, CDC42BPG, DEDD, YES1, KALRN, MAP3K8,
MAPK8IP3, CDK18, JUN, PLK3, CSNK1G1, CSNK1E, TRIM28, MTA1, PRKD3, PRKCE, ATL2, TAOK3, CLK2, CCNY, ATM, YWHAH, STAT5A, DCLK2, DAPK3, FGR, PKN3, TTBK1, PIAS4, CAMK2B, GRK2,
CCNYL1, PHKG2, CSNK1D, HUNK, DBNDD2, TESK2, CASK, ZAP70, MINK1, CDK11A, HCK, MAST1, ERBB2, CDK5R1, JAK3, PPP2CA, BRD4, SMAD3, RPS6KA1, JAK2, RAF1, FBXW4, CAMK2A, DCLK1, CTBP1,
MAST2, MAP3K19, DDR1, CSNK2A2, INPPL1, IKBKB, CCND3, TMEM231, MMS19, FES, RIPK2, MAPK6, MATK, STK38L, CDK9, G3BP1, RPS6KA3, HOXB5, EPHB1, PRKCD, LIMK2, ITK, MAP3K6, MAPK3, EIF2AK1,
RPS6KA4, MEX3B, SRPK1, STK4, APP, STK25, CLK3, MAP3K11, CCNB1, IRAK4, INSR, MAP3K5, MARK4, YWHAB, MAP3K1, NRBP1, VRK2, STAT3, LTK, CCNF, STK24, PDGFRB, RIPK1, CSNK1A1, RB1,
ELAVL1, SHC1, ERN1, MARK2, PPM1A, HIPK4, NEK4, MRE11, YWHAQ, IRS2, UHMK1, NOTCH1, CCNA1, MAST4, MAP3K9, GRK7, MAPK1, CDK4, PRKY, CSNK1G2, CAMK2D, PNCK, MSN, RYK, MAP2K3,
AKT2, VCP, MAP2K7, CDK12, STAT1, LMTK3, NCK1, MAP3K14, TAOK2, DIPK1B, DAPK1, GSK3A, MYLK, NEK8, RABL6, GRB10, COQ8A, PRKAA1, MAP2K6, NCOR2, MKNK2, TESK1, SIK1, MAPK13, ABL2,
MAPK15, SIK3, MAP2K1, EPHA10, WDCP, CDKL4, GRK4, CCNE1, PRKACB, NEK2, STUB1, RAP1GAP, NPR1, MAP2K5, BMPR2, VRK1, VRK3, CDK1, FGFR1, MAPKAPK5, APC, MAPK4, TRIB1, OXSR1, CDK5,
PTK2, PLK1, PKM, SFN, APPBP2, NBN, GRK5, TRIB3, STK40, TLE1, SCYL3, LMTK2, FKBP8, PPP2R1A, CDK14, CDK11B, ADCK2, DYRK3, TNK2, CLK4, CAMKK1, PIM3, CDK20, MYO3A, TNIK,
YWHAE, SRC, AXIN1, PRKCH, GAK, MAPKAPK2, LMTK1, PDGFRA, ARAF, LRRK2, DVL1, MAP3K21, YWHAZ, MAP3K12, CERT1, PXK, ABL1, MAP4K2
